# eating disorder

Organism: Danio rerio
Source: Alliance of Genome Resources disease annotations
Evidence codes: IEA electronic annotation

A disease of mental health that is characterized by abnormal eating habits that may involve either insufficient or excessive food intake to the detriment of an individual's physical and emotional health.

Associated genes (7):
- drd2b (dopamine receptor D2b): marker via orthology, IEA based on Drd2 (Rno)
- drd4b (dopamine receptor D4b): marker via orthology, IEA based on Drd4 (Rno)
- drd1b (dopamine receptor D1b): marker via orthology, IEA based on Drd1 (Rno)
- hdac4 (histone deacetylase 4): implicated via orthology, IEA based on HDAC4 (Hsa), Hdac4 (Mmu)
- drd2a (dopamine receptor D2a): marker via orthology, IEA based on Drd2 (Rno)
- drd4-rs (dopamine receptor D4 related sequence): marker via orthology, IEA based on Drd4 (Rno)
- mc4r (melanocortin 4 receptor): implicated via orthology, IEA based on MC4R (Hsa)

Further genes annotated to more specific terms (8):
clcn6, akap6, igfals, si:dkey-247m21.3, htr4, comtb, comta, nr3c1

Identifier: DOID:8670
Synonyms: appetite disorder; appetite disorders; Eating Disorders; Feeding and Eating Disorders; feeding disorder; feeding disorders
Parent terms: is a disease of mental health
Child terms with annotated genes: neuronal ceroid lipofuscinosis 15 (1); bulimia nervosa (2); anorexia nervosa (5)
